GO term: guanine phosphoribosyltransferase activity
Species: Nakaseomyces glabratus CBS 138
Database: Gene Ontology annotations
Description: Catalysis of the reaction: GMP + diphosphate = guanine + 5-phospho-alpha-D-ribose 1-diphosphate.
Identifier: GO:0052657
Parent terms: is a purine phosphoribosyltransferase activity
Aspect: molecular function
Evidence codes: IEA electronic annotation

Genes annotated directly (1):
- CAGL0M00484g: enables, IEA
